Testicle
Rattus norvegicus, miEAA, Published expressed tissue mature

microRNAs (264):
rno-miR-30e-5p, rno-miR-667-3p, rno-miR-107-3p, rno-miR-338-3p, rno-miR-34c-5p, rno-miR-34a-5p, rno-miR-23b-3p, rno-miR-135a-5p, rno-miR-466b-3p, rno-miR-17-5p, rno-let-7b-3p, rno-miR-337-3p, rno-miR-190a-5p, rno-miR-142-3p, rno-miR-18a-5p, rno-miR-181a-5p, rno-miR-29c-5p, rno-miR-192-5p, rno-miR-582-3p, rno-miR-125b-5p, rno-miR-151-5p, rno-miR-30b-5p, rno-miR-483-5p, rno-miR-329-3p, rno-miR-505-3p,
rno-miR-144-5p, rno-miR-320-3p, rno-miR-212-3p, rno-miR-664-3p, rno-miR-29a-3p, rno-miR-883-5p, rno-miR-30c-5p, rno-miR-126a-3p, rno-miR-471-3p, rno-miR-465-3p, rno-let-7c-5p, rno-miR-23a-3p, rno-miR-201-3p, rno-let-7a-5p, rno-miR-2985, rno-miR-101a-3p, rno-miR-365-3p, rno-miR-3593-3p, rno-miR-92a-3p, rno-miR-743b-3p, rno-miR-202-3p, rno-miR-411-3p, rno-miR-362-3p, rno-miR-150-5p, rno-miR-466b-2-3p,
rno-miR-872-5p, rno-miR-463-3p, rno-miR-21-5p, rno-miR-203a-3p, rno-miR-135b-5p, rno-miR-154-5p, rno-miR-196c-5p, rno-miR-199a-5p, rno-miR-499-5p, rno-miR-99b-5p, rno-miR-299a-5p, rno-miR-99a-3p, rno-miR-382-5p, rno-miR-7a-5p, rno-miR-743b-5p, rno-miR-185-5p, rno-miR-328a-3p, rno-miR-152-3p, rno-miR-221-3p, rno-miR-196a-5p, rno-miR-134-5p, rno-miR-652-5p, rno-miR-129-5p, rno-miR-193a-3p, rno-miR-204-5p,
rno-miR-101b-3p, rno-miR-27a-3p, rno-miR-127-3p, rno-miR-342-3p, rno-miR-181a-1-3p, rno-miR-138-5p, rno-miR-143-3p, rno-miR-702-3p, rno-miR-129-2-3p, rno-miR-379-5p, rno-miR-29c-3p, rno-miR-881-5p, rno-miR-129-1-3p, rno-miR-218a-5p, rno-miR-300-3p, rno-miR-224-5p, rno-miR-132-3p, rno-miR-547-5p, rno-miR-98-5p, rno-miR-3584-5p, rno-miR-3549, rno-miR-34c-3p, rno-miR-331-3p, rno-miR-136-5p, rno-miR-9a-3p,
rno-miR-141-3p, rno-miR-3547, rno-miR-7b, rno-miR-672-5p, rno-miR-871-3p, rno-miR-106b-5p, rno-miR-425-5p, rno-miR-144-3p, rno-miR-211-5p, rno-miR-142-5p, rno-miR-125a-5p, rno-miR-350, rno-miR-345-5p, rno-miR-494-3p, rno-miR-181c-5p, rno-miR-194-5p, rno-miR-29a-5p, rno-miR-181d-5p, rno-miR-20a-5p, rno-miR-126a-5p, rno-miR-324-5p, rno-miR-296-5p, rno-miR-511-3p, rno-miR-505-5p, rno-miR-222-3p,
rno-miR-484, rno-miR-34b-5p, rno-miR-3588, rno-miR-145-5p, rno-miR-3562, rno-miR-139-3p, rno-miR-3559-5p, rno-miR-340-5p, rno-miR-542-3p, rno-miR-582-5p, rno-miR-877, rno-miR-409a-3p, rno-miR-1188-3p, rno-miR-100-5p, rno-miR-741-3p, rno-let-7b, rno-miR-324-3p, rno-miR-34b-3p, rno-miR-1-5p, rno-miR-532-5p, rno-miR-881-3p, rno-miR-7a-1-3p, rno-miR-25-3p, rno-miR-347, rno-miR-19b-3p,
rno-miR-29b-3p, rno-miR-340-3p, rno-miR-743a-3p, rno-miR-376c-3p, rno-miR-30a-3p, rno-miR-130a-3p, rno-miR-652-3p, rno-miR-150-3p, rno-miR-99b-3p, rno-miR-223-3p, rno-miR-30b-3p, rno-miR-199a-3p, rno-miR-351-3p, rno-miR-26a-5p, rno-miR-1249, rno-miR-301a-3p, rno-miR-30a-5p, rno-miR-378a-5p, rno-let-7e, rno-miR-375-3p, rno-miR-92b-3p, rno-miR-200c-3p, rno-miR-466b-5p, rno-miR-16-5p, rno-miR-742-5p,
rno-miR-1949, rno-miR-30e-3p, rno-miR-363-3p, rno-miR-191a-3p, rno-miR-146b-5p, rno-miR-331-5p, rno-miR-1224, rno-miR-451-5p, rno-miR-31a-5p, rno-miR-3544, rno-miR-503-5p, rno-miR-27b-3p, rno-miR-140-3p, rno-miR-32-5p, rno-miR-298-5p, rno-miR-33-5p, rno-miR-186-5p, rno-miR-30c-2-3p, rno-miR-125a-3p, rno-miR-9a-5p, rno-miR-450a-5p, rno-miR-542-5p, rno-miR-471-5p, rno-miR-742-3p, rno-miR-93-5p,
rno-miR-500-3p, rno-miR-322-5p, rno-miR-361-5p, rno-miR-133b-3p, rno-miR-188-5p, rno-miR-3585-5p, rno-miR-140-5p, rno-miR-219a-5p, rno-miR-376a-3p, rno-miR-15b-5p, rno-miR-3085, rno-miR-532-3p, rno-miR-20b-5p, rno-miR-181b-5p, rno-miR-34a-3p, rno-miR-19a-3p, rno-miR-31a-3p, rno-miR-423-5p, rno-miR-22-5p, rno-miR-124-3p, rno-miR-202-5p, rno-miR-10b-5p, rno-miR-1-3p, rno-miR-342-5p, rno-miR-352,
rno-miR-26b-5p, rno-miR-133c, rno-miR-20a-3p, rno-miR-3580-3p, rno-miR-743a-5p, rno-let-7i, rno-miR-322-3p, rno-miR-148b-3p, rno-miR-99a-5p, rno-miR-3573-3p, rno-miR-210-3p, rno-miR-547-3p, rno-miR-434-3p, rno-miR-871-5p, rno-miR-30d-5p, rno-miR-883-3p, rno-miR-880-3p, rno-miR-214-3p, rno-miR-449a-5p, rno-miR-497-5p, rno-miR-10a-5p, rno-miR-28-5p, rno-miR-146a-5p, rno-miR-201-5p, rno-let-7f-5p,
rno-miR-128-3p, rno-miR-24-3p, rno-miR-103-3p, rno-miR-328a-5p, rno-miR-598-3p, rno-miR-195-5p, rno-miR-378a-3p, rno-miR-290, rno-let-7d, rno-miR-483-3p, rno-miR-211-3p, rno-miR-369-5p, rno-miR-22-3p, rno-miR-15b-3p
